Organism: Homo sapiens
Source: Alliance of Genome Resources disease annotations
Evidence codes: IAGP association of genotype and phenotype; IEA electronic annotation; IEP expression pattern

Associated genes (23):
- ANAPC2 (anaphase promoting complex subunit 2): marker, IEP PMID:28968996
- CD40LG (CD40 ligand): marker, IEP PMID:22537155
- CD86 (CD86 molecule): marker, IEP PMID:21234821
- DKC1 (dyskerin pseudouridine synthase 1): implicated, IAGP PMID:26360549
- EPHX1 (epoxide hydrolase 1): implicated, IAGP PMID:21228718; IAGP PMID:26999617
- FAS (Fas cell surface death receptor): marker, IEP PMID:7577642; IEP PMID:11876982
- FLT3LG (fms related receptor tyrosine kinase 3 ligand): marker, IEP PMID:7492765
- GATA2 (GATA binding protein 2): marker, IEP PMID:11328281
- GFI1B (growth factor independent 1B transcriptional repressor): marker, IEP PMID:17156408
- GSTM1 (glutathione S-transferase mu 1): implicated, IAGP PMID:16079101
- GSTT1 (glutathione S-transferase theta 1): implicated, IAGP PMID:14681495
- HLA-DQA1 (major histocompatibility complex, class II, DQ alpha 1): implicated, IAGP PMID:12070003; IAGP PMID:7994040
- HLA-DQB1 (major histocompatibility complex, class II, DQ beta 1): implicated, IAGP PMID:24979673; IAGP PMID:12070003; IAGP PMID:7994040
- IFNG (interferon gamma): implicated, IAGP PMID:15327519; IAGP PMID:18426658; IAGP PMID:20953611; 1 more | implicated via orthology, IEA based on Ifng (Mmu)
- KIT (KIT proto-oncogene, receptor tyrosine kinase): implicated via orthology, IEA based on Kit (Rno)
- NBN (nibrin): implicated, IAGP
- PRF1 (perforin 1): implicated, IAGP
- RASA3 (RAS p21 protein activator 3): implicated via orthology, IEA based on Rasa3 (Mmu)
- SBDS (SBDS ribosome maturation factor): implicated, IAGP
- TERT (telomerase reverse transcriptase): marker, IEP PMID:23336163
- TGFB1 (transforming growth factor beta 1): marker, IEP PMID:24028718 | implicated, IAGP PMID:24362456
- THPO (thrombopoietin): implicated, IAGP PMID:24085763
- TNF (tumor necrosis factor): implicated, IAGP PMID:12941546

Shown not to apply (2):
- GSTT1 : not implicated, IAGP PMID:16227674
- THPO : not implicated, IAGP PMID:22686250

Further genes annotated to more specific terms (71):
- ABCB7 (ATP binding cassette subfamily B member 7)
- ALAS2 (5'-aminolevulinate synthase 2)
- BRCA1 (BRCA1 DNA repair associated)
- BRCA2 (BRCA2 DNA repair associated)
- BRIP1 (BRCA1 interacting DNA helicase 1)
- CALR (calreticulin)
- DHX58 (DExH-box helicase 58)
- EPO (erythropoietin)
- ERCC4 (ERCC excision repair 4, endonuclease catalytic subunit)
- FAAP100 (FA core complex associated protein 100)
- FAN1 (FANCD2 and FANCI associated nuclease 1)
- FANCA (FA complementation group A)
- FANCB (FA complementation group B)
- FANCC (FA complementation group C)
- FANCD2 (FA complementation group D2)
- FANCE (FA complementation group E)
- FANCF (FA complementation group F)
- FANCG (FA complementation group G)
- FANCI (FA complementation group I)
- FANCL (FA complementation group L)
- FANCM (FA complementation group M)
- FLVCR1 (FLVCR choline and heme transporter 1)
- GH1 (growth hormone 1)
- GLRX5 (glutaredoxin 5)
- HAMP (hepcidin antimicrobial peptide)
- HEATR3 (HEAT repeat containing 3)
- HLA-DRB1 (major histocompatibility complex, class II, DR beta 1)
- HSCB (HscB mitochondrial iron-sulfur cluster cochaperone)
- HSPA9 (heat shock protein family A (Hsp70) member 9)
- IFIH1 (interferon induced with helicase C domain 1)
- IL10 (interleukin 10)
- KLF1 (KLF transcription factor 1)
- LARS2 (leucyl-tRNA synthetase 2, mitochondrial)
- MAD2L2 (mitotic arrest deficient 2 like 2)
- PALB2 (partner and localizer of BRCA2)
- PUS1 (pseudouridine synthase 1)
- RAD51 (RAD51 recombinase)
- RAD51C (RAD51 paralog C)
- RFWD3 (ring finger and WD repeat domain 3)
- RIGI (RNA sensor RIG-I)
- RPL11 (ribosomal protein L11)
- RPL15 (ribosomal protein L15)
- RPL18 (ribosomal protein L18)
- RPL26 (ribosomal protein L26)
- RPL27 (ribosomal protein L27)
- RPL35 (ribosomal protein L35)
- RPL35A (ribosomal protein L35a)
- RPL5 (ribosomal protein L5)
- RPL8 (ribosomal protein L8)
- RPS10 (ribosomal protein S10)
- RPS15A (ribosomal protein S15a)
- RPS17 (ribosomal protein S17)
- RPS19 (ribosomal protein S19)
- RPS20 (ribosomal protein S20)
- RPS24 (ribosomal protein S24)
- RPS26 (ribosomal protein S26)
- RPS26P11 (ribosomal protein S26 pseudogene 11)
- RPS27 (ribosomal protein S27)
- RPS28 (ribosomal protein S28)
- RPS29 (ribosomal protein S29)
- RPS7 (ribosomal protein S7)
- RPSA (ribosomal protein SA)
- RPSA2 (ribosomal protein SA 2)
- SLC25A38 (solute carrier family 25 member 38)
- SLX4 (SLX4 structure-specific endonuclease subunit)
- TRNT1 (tRNA nucleotidyl transferase 1)
- TSR2 (TSR2 ribosome maturation factor)
- UBE2T (ubiquitin conjugating enzyme E2 T)
- USP1 (ubiquitin specific peptidase 1)
- XRCC2 (X-ray repair cross complementing 2)
- YARS2 (tyrosyl-tRNA synthetase 2)

Disease: aplastic anemia
A normocytic anemia that is characterized by a deficiency of red blood cells, white blood cells and platelets produced by bone marrow.
Identifier: DOID:12449
Synonyms: aplastic anemias; hypoplastic anemia; hypoplastic anemias
Parent terms: is a normocytic anemia; is a Bone Marrow Failure Disorders
Child terms with annotated genes: congenital hypoplastic anemia (67); sideroblastic anemia (11)
